Estropipate
Homo sapiens, DSigDB

Evidence: approved drug, PubChem bioassay activity

Targets (2):
- ESR1 (estrogen receptor 1): Potency 0.0188 uM; Potency 0.0477 uM; Ratio Potency (uM) 0.064799 uM
- RAPGEF3 (Rap guanine nucleotide exchange factor 3): Potency 22.3872 uM
